Set: mo-molybdopterin cofactor biosynthetic process
Species: Homo sapiens
Database: Harmonizome dataset GO Biological Process Annotations 2015
Description: The chemical reactions and pathways resulting in the formation of the Mo-molybdopterin cofactor, essential for the catalytic activity of some enzymes. The cofactor consists of a mononuclear molybdenum (Mo) ion coordinated by one or two molybdopterin ligands. (Gene Ontology, GO_0006777)
Link: http://amigo.geneontology.org/amigo/term/GO:0006777
Set type: biological process

Genes (7):
FLAD1, GPHN, MOCOS, MOCS1, MOCS2, MOCS3, NFS1
